Organism: Homo sapiens
Source: Enrichr library PFOCR Pathways 2023
Set type: genes read from a pathway figure of a published paper
Resource: https://pfocr.wikipathways.org/

Genes (10):
- CLTA (clathrin light chain A)
- CS (citrate synthase)
- GAK (cyclin G associated kinase)
- IDH2 (isocitrate dehydrogenase (NADP(+)) 2)
- IDH3B (isocitrate dehydrogenase (NAD(+)) 3 non-catalytic subunit beta)
- MDH2 (malate dehydrogenase 2)
- NDUFA2 (NADH:ubiquinone oxidoreductase subunit A2)
- NDUFS2 (NADH:ubiquinone oxidoreductase core subunit S2)
- RAC3 (Rac family small GTPase 3)
- RHOA (ras homolog family member A)

Set: PMC4904844 F5
Study: PMC4904844
